GO term: chloride:monoatomic cation symporter activity
Species: Mus musculus
Database: Gene Ontology annotations
Description: Enables the transfer of a solute or solutes from one side of a membrane to the other according to the reaction: cation(out) + Cl-(out) = cation(in) + Cl-(in).
Identifier: GO:0015377
Parent terms: is a chloride transmembrane transporter activity; is a monoatomic anion:monoatomic cation symporter activity
Child terms with annotated genes: sodium:chloride symporter activity (17); potassium:chloride symporter activity (9)
Aspect: molecular function
Evidence codes: IEA electronic annotation; ISO sequence orthology

Genes annotated directly (1):
- Slc12a2 (solute carrier family 12, member 2): enables, IEA; ISO

Genes annotated directly: enables, IEA (8):
- Slc12a6 (solute carrier family 12, member 6)
- Slc12a8 (solute carrier family 12 (potassium/chloride transporters), member 8)
- Slc12a5 (solute carrier family 12, member 5)
- Slc12a9 (solute carrier family 12 (potassium/chloride transporters), member 9)
- Slc12a3 (solute carrier family 12, member 3)
- Slc12a4 (solute carrier family 12, member 4)
- Slc12a7 (solute carrier family 12, member 7)
- Slc12a1 (solute carrier family 12, member 1)

Further genes annotated to more specific terms (14):
- Slc18a1 (solute carrier family 18 (vesicular monoamine), member 1)
- Slc18a2 (solute carrier family 18 (vesicular monoamine), member 2)
- Slc22a1 (solute carrier family 22 (organic cation transporter), member 1)
- Slc22a3 (solute carrier family 22 (organic cation transporter), member 3)
- Slc6a1 (solute carrier family 6 (neurotransmitter transporter, GABA), member 1)
- Slc6a11 (solute carrier family 6 (neurotransmitter transporter, GABA), member 11)
- Slc6a12 (solute carrier family 6 (neurotransmitter transporter, betaine/GABA), member 12)
- Slc6a13 (solute carrier family 6 (neurotransmitter transporter, GABA), member 13)
- Slc6a18 (solute carrier family 6 (neurotransmitter transporter), member 18)
- Slc6a2 (solute carrier family 6 (neurotransmitter transporter, noradrenalin), member 2)
- Slc6a3 (solute carrier family 6 (neurotransmitter transporter, dopamine), member 3)
- Slc6a4 (solute carrier family 6 (neurotransmitter transporter, serotonin), member 4)
- Slc6a6 (solute carrier family 6 (neurotransmitter transporter, taurine), member 6)
- Slc6a8 (solute carrier family 6 (neurotransmitter transporter, creatine), member 8)
